GO term: peptide modification
Species: Aspergillus nidulans FGSC A4
Database: Gene Ontology annotations
Description: The covalent alteration of one or more amino acid residues within a peptide, resulting in a change in the properties of that peptide.
Identifier: GO:0031179
Parent terms: is a peptide metabolic process
Aspect: biological process
Evidence codes: IEA electronic annotation

Genes annotated directly (1):
- ANIA_02554 (lanthionine synthetase C family protein): involved in, IEA
